Organism: Homo sapiens
Source: miEAA, miRTarBase mature

microRNAs (3):
- hsa-miR-15b-5p
- hsa-miR-16-5p
- hsa-miR-193b-3p

microRNA set: DHX37
